# congenital myasthenic syndrome 13

Organism: Xenopus tropicalis
Source: Alliance of Genome Resources disease annotations
Evidence codes: IEA electronic annotation

A congenital myasthenic syndrome characterized by autosomal recessive inheritance of proximal muscle weakness, decremental response to repeated nerve stimulation in EMG studies, and favorable response to acetylcholinesterase inhibitors that has material basis in compound heterozygous mutation in the DPAGT1 gene on chromosome 11q23.

Associated genes (1):
- dpagt1 (dolichyl-phosphate (UDP-N-acetylglucosamine) N-acetylglucosaminephosphotransferase 1 (GlcNAc-1-P transferase)): implicated via orthology, IEA based on DPAGT1 (Hsa)

Identifier: DOID:0110676
Synonyms: CMS13; CMSTA2; congenital myasthenic syndrome 13 with tubular aggregates; congenital myasthenic syndrome with tubular aggregates 2
Parent terms: is a autosomal recessive disease; is a congenital myasthenic syndrome
